Phenotype: muscle cell of abdominal 3 lateral oblique muscle 1
Species: Drosophila melanogaster
Database: FlyBase phenotype annotations (phenotypic class, or the anatomical structure affected)
Description: Any muscle cell (FBbt:00005074) that is part of some abdominal 3 lateral oblique muscle 1 (FBbt:00058560).
Identifier: FBbt:00000745
Synonyms: A3 LO1 cell
Parent terms: is a muscle cell of A1-7 lateral oblique muscle 1; is a abdominal 3 oblique muscle cell; part of abdominal 3 lateral oblique muscle 1

Genes whose perturbation gives this phenotype (2):
- ab (abrupt): ab<clu3> PMID:7498790; ab<clu-1> PMID:7498790; ab<1D> PMID:7498790; 2 more
- Tig (Tiggrin): Tig<x> PMID:9521906
